Compound: MIPSAGARGIN
Species: Homo sapiens
Database: Probes & Drugs

Targets (4):
- FOLH1 (folate hydrolase 1): inhibitor
- ATP2A1 (ATPase sarcoplasmic/endoplasmic reticulum Ca2+ transporting 1): inhibitor; drug target
- ATP2A3 (ATPase sarcoplasmic/endoplasmic reticulum Ca2+ transporting 3): inhibitor; drug target
- ATP2A2 (ATPase sarcoplasmic/endoplasmic reticulum Ca2+ transporting 2): inhibitor; drug target
